GO term: negative regulation of transforming growth factor beta production
Species: Rattus norvegicus
Database: Gene Ontology annotations
Description: Any process that stops, prevents, or reduces the frequency, rate, or extent of production of transforming growth factor-beta.
Identifier: GO:0071635
Synonyms: negative regulation of TGF-B production; negative regulation of TGF-beta production; negative regulation of TGFB production; negative regulation of TGFbeta production; negative regulation of transforming growth factor-beta production
Parent terms: is a negative regulation of cytokine production; is a regulation of transforming growth factor beta production
Regulates: negatively regulates transforming growth factor beta production
Child terms with annotated genes: negative regulation of transforming growth factor beta1 production (6); negative regulation of transforming growth factor beta2 production (1); negative regulation of transforming growth factor beta3 production (1)
Aspect: biological process
Evidence codes: IDA direct assay; IMP mutant phenotype; ISO sequence orthology

Genes annotated directly (6):
- Fbln1 (fibulin 1): involved in, ISO
- Fn1 (fibronectin 1): involved in, ISO
- Il13 (interleukin 13): involved in, IDA PMID:20100461
- Klf15 (KLF transcription factor 15): involved in, IMP PMID:25633973
- Met (MET proto-oncogene, receptor tyrosine kinase): acts upstream of or within, ISO
- Mir125a (microRNA 125a): involved in, IDA PMID:29700287

Further genes annotated to more specific terms (7):
- Laptm4b (lysosomal protein transmembrane 4 beta)
- Cd24 (CD24 molecule)
- Tyrobp (transmembrane immune signaling adaptor Tyrobp)
- Furin (furin (paired basic amino acid cleaving enzyme))
- Cd2ap (CD2-associated protein)
- Tsku (tsukushi, small leucine rich proteoglycan)
- Gata6 (GATA binding protein 6)
